Phenotype: Increased radioactive iodine uptake
Species: Homo sapiens
Database: Human Phenotype Ontology gene annotations
Description: An elevated amount of uptake on the radioactive iodine uptake (RAIU) test, which utilizes a radioisotope of iodine to measure how much iodine the thyroid gland absorbs from the blood. The radioactive marker is measured 4-6 hours and in some cases also 24 hours after administration of the radioactive marker.
Identifier: HP:0031220
Parent terms: is a Abnormal radioactive iodine uptake test result

Genes with this phenotype in their diseases (7):
- DUOX2 (dual oxidase 2): Familial thyroid dyshormonogenesis (ORPHA:95716, occasional)
- DUOXA2 (dual oxidase maturation factor 2): Familial thyroid dyshormonogenesis (ORPHA:95716, occasional)
- IYD (iodotyrosine deiodinase): Familial thyroid dyshormonogenesis (ORPHA:95716, occasional)
- SLC5A5 (solute carrier family 5 member 5): Familial thyroid dyshormonogenesis (ORPHA:95716, occasional)
- TG (thyroglobulin): Familial thyroid dyshormonogenesis (ORPHA:95716, occasional)
- TPO (thyroid peroxidase): Familial thyroid dyshormonogenesis (ORPHA:95716, occasional)
- TSHR (thyroid stimulating hormone receptor): Hypothyroidism due to TSH receptor mutations (ORPHA:90673, occasional)
